# cyclin-dependent protein serine/threonine kinase inhibitor activity

Organism: Canis lupus familiaris
Source: Gene Ontology annotations
Aspect: molecular function
Evidence codes: IBA biological aspect of ancestor; IEA electronic annotation; ISS sequence or structural similarity

Binds to and stops, prevents or reduces the activity of a cyclin-dependent protein serine/threonine kinase.

Genes annotated directly (5):
- CASP3 (caspase 3): enables, IEA
- CDKN1A (cyclin dependent kinase inhibitor 1A): enables, IEA
- CDKN1B (cyclin dependent kinase inhibitor 1B): enables, IEA; ISS; IBA
- CDKN1C (cyclin dependent kinase inhibitor 1C): enables, IEA; IBA
- HEXIM2 (HEXIM P-TEFb complex subunit 2): enables, IEA; IBA

Genes annotated directly: enables, IBA; IEA (4):
CDKN2B, CDKN2C, CDKN2D, INCA1

Identifier: GO:0004861
Synonyms: cyclin dependent protein kinase inhibitor activity
Parent terms: is a cyclin-dependent protein serine/threonine kinase regulator activity; is a protein serine/threonine kinase inhibitor activity
